Organism: Homo sapiens
Source: Harmonizome dataset DGIdb Drug Targets 2026
Set type: drug
Association: protein-drug associations by data aggregation and curation
Measurement: association by data aggregation

Genes (26):
- ESRRA (estrogen related receptor alpha)
- CCNE1 (cyclin E1)
- TFPI (tissue factor pathway inhibitor)
- GPER1 (G protein-coupled estrogen receptor 1)
- EPHX2 (epoxide hydrolase 2)
- RB1 (RB transcriptional corepressor 1)
- ESR1 (estrogen receptor 1)
- XIAP (X-linked inhibitor of apoptosis)
- FGF2 (fibroblast growth factor 2)
- CDK6 (cyclin dependent kinase 6)
- ESR2 (estrogen receptor 2)
- EML4 (EMAP like 4)
- FGFR2 (fibroblast growth factor receptor 2)
- NOS1 (nitric oxide synthase 1)
- PGR (progesterone receptor)
- PIK3CA (phosphatidylinositol-4,5-bisphosphate 3-kinase catalytic subunit alpha)
- AKT1 (AKT serine/threonine kinase 1)
- PTEN (phosphatase and tensin homolog)
- BDNF (brain derived neurotrophic factor)
- ERBB2 (erb-b2 receptor tyrosine kinase 2)
- ALK (ALK receptor tyrosine kinase)
- FGFR1 (fibroblast growth factor receptor 1)
- PIK3CG (phosphatidylinositol-4,5-bisphosphate 3-kinase catalytic subunit gamma)
- CYP2C9 (cytochrome P450 family 2 subfamily C member 9)
- TP53 (tumor protein p53)
- CYP1A2 (cytochrome P450 family 1 subfamily A member 2)

Gene set: FULVESTRANT
Link: https://dgidb.org/results?searchType=drug&searchTerms=FULVESTRANT
